sodium-dependent phosphate transport
Drosophila melanogaster, Gene Ontology annotations

The directed movement of phosphate into, out of or within a cell, or between cells, by means of some agent such as a transporter or pore, by a mechanism dependent upon sodium ions.

Identifier: GO:0044341
Parent terms: is a phosphate ion transport
Aspect: biological process
Evidence codes: IDA direct assay; IMP mutant phenotype

Genes annotated directly (2):
- dmGlut (Dietary and metabolic glutamate transporter): involved in, IMP PMID:22359624
- NaPi-III (Na[+]-dependent inorganic phosphate cotransporter type III): involved in, IMP PMID:22359624

Shown not to apply (1):
- dmGlut : involved in, IDA PMID:21728998
